Bone resorption factor (BRF)
Therapeutic Target Database, discontinued target

Gene: IGFBP1; IGFBP2; IGFBP3
Synonyms: Insulin-like growth factor-binding protein; IGFBP; IGF-binding protein; IBP
Function: IGF-binding proteins prolong the half-life of the IGFs and have been shown to either inhibit or stimulate the growth promoting effects of the IGFs on cell culture. They alter the interaction of IGFs with their cell surface receptors. Also exhibits IGF-independent antiproliferative and apoptotic effects mediated by its receptor TMEM219/IGFBP-3R.

Drugs by highest clinical status
Discontinued in Phase 2: EB-1053 (modulator)
